VPS50 (Homo sapiens): relations recorded in curated interaction databases

VPS50 interacts with ACTR1A (BioGRID) [PMID 35831314]; AIFM1 (DIP) [PMID 25799061]; AMBRA1 (BioGRID) [PMID 26186194]; APLNR (BioGRID) [PMID 33961781]; ATG16L1 (BioGRID) [PMID 37689310]; ATG9A (BioGRID) [PMID 34369648]; BMAL1 (IntAct/BioGRID) [PMID 27173435]; BRD1 (BioGRID) [PMID 31753913]; BRF1 (IntAct/BioGRID) [PMID 26496610]; BSG (IntAct/BioGRID) [PMID 26186194, 28514442, 33961781]; C9orf78 (BioGRID) [PMID 35241646]; CAVIN1 (IntAct/BioGRID) [PMID 27173435]; CCDC93 (IntAct/BioGRID) [PMID 27173435]; CCHCR1 (IntAct/BioGRID) [PMID 27173435]; CD79B (IntAct/BioGRID) [PMID 28514442, 33961781]; CLOCK (IntAct/BioGRID) [PMID 27173435]; CMKLR1 (BioGRID) [PMID 33961781]; CRABP2 (IntAct/BioGRID) [PMID 26496610]; CTNNBL1 (IntAct/BioGRID) [PMID 30021884]; CXCR6 (BioGRID) [PMID 35831314]; DCTN1 (BioGRID) [PMID 35831314]; DCTN2 (BioGRID) [PMID 34079125]; DDX19B (IntAct/BioGRID) [PMID 26496610]; DHH (BioGRID) [PMID 33961781]; DTNBP1 (IntAct/BioGRID) [PMID 26186194, 28514442, 33961781].
VPS50 interacts with DZIP3 (IntAct/BioGRID) [PMID 27173435]; EFNA4 (BioGRID) [PMID 33961781]; EIPR1 (IntAct/BioGRID) [PMID 26186194, 26496610, 27173435, 27440922, 28514442, 33961781]; EXOC1 (IntAct/BioGRID) [PMID 28514442, 33961781]; FANCG (IntAct/BioGRID) [PMID 26496610]; FLOT2 (BioGRID) [PMID 33961781]; FPR2 (IntAct/BioGRID) [PMID 28514442, 33961781]; GINS2 (BioGRID) [PMID 33961781]; GIT2 (IntAct/BioGRID) [PMID 27173435]; GOLGA5 (IntAct/BioGRID) [PMID 27173435]; GOLIM4 (IntAct/BioGRID) [PMID 26496610]; GPR17 (BioGRID) [PMID 33961781]; GPR182 (BioGRID) [PMID 33961781]; GRIPAP1 (IntAct/BioGRID) [PMID 27173435]; HAUS6 (IntAct/BioGRID) [PMID 27173435]; HMG20A (IntAct/BioGRID) [PMID 27173435]; HSCB (IntAct/BioGRID) [PMID 28380382]; HSP90B1 (BioGRID) [PMID 35831314]; INSYN1 (BioGRID) [PMID 33961781]; KDM1A (IntAct/BioGRID) [PMID 27173435]; KIFC3 (DIP) [PMID 25799061]; KRT2 (BioGRID) [PMID 33961781]; KRT37 (BioGRID) [PMID 33961781]; LAMA1 (IntAct/BioGRID) [PMID 26496610]; LAMP2 (BioGRID) [PMID 34079125].
VPS50 interacts with LAMTOR1 (BioGRID) [PMID 34079125]; LMNB1 (DIP) [PMID 25799061]; LRRC25 (BioGRID) [PMID 33961781]; MATR3 (BioGRID) [PMID 35831314]; MAX (IntAct/BioGRID) [PMID 27173435]; MCM4 (BioGRID) [PMID 35831314]; NABP2 (BioGRID) [PMID 35831314]; NCKAP5L (IntAct/BioGRID) [PMID 27173435]; NEMF (BioGRID) [PMID 35831314]; NPTN (BioGRID) [PMID 33961781]; NRDE2 (IntAct) [PMID 26496610]; NTRK1 (BioGRID) [PMID 25921289]; NUF2 (IntAct/BioGRID) [PMID 27173435]; OIP5 (IntAct/BioGRID) [PMID 27173435]; OPALIN (BioGRID) [PMID 33961781]; PHF20L1 (IntAct/BioGRID) [PMID 26496610]; PHF21A (IntAct/BioGRID) [PMID 27173435]; PHLDB3 (IntAct/BioGRID) [PMID 27173435]; PKN3 (IntAct/BioGRID) [PMID 27173435]; PLEKHA4 (BioGRID) [PMID 31091453]; PPIL3 (IntAct/BioGRID) [PMID 26496610]; PPP2R3C (BioGRID) [PMID 26496610]; PSMD9 (IntAct/BioGRID) [PMID 27173435]; R3HDM1 (IntAct/BioGRID) [PMID 26496610]; RAB11A (BioGRID) [PMID 34079125].
VPS50 interacts with RAB4A (BioGRID) [PMID 34079125]; RAB9A (BioGRID) [PMID 34079125]; RABGAP1L (IntAct/BioGRID) [PMID 27173435]; RABGEF1 (IntAct/BioGRID) [PMID 27173435]; RAPGEF2 (IntAct/BioGRID) [PMID 26496610]; RCOR1 (IntAct/BioGRID) [PMID 27173435]; RFFL (BioGRID) [PMID 30659120]; RPRD1A (IntAct/BioGRID) [PMID 27173435]; SCLT1 (IntAct/BioGRID) [PMID 26638075]; SDF4 (IntAct/BioGRID) [PMID 26496610]; SF3B2 (IntAct/BioGRID) [PMID 26496610]; SLC18A2 (BioGRID) [PMID 33961781]; SLC22A4 (BioGRID) [PMID 33961781]; SLC2A9 (BioGRID) [PMID 33961781]; SLC39A9 (IntAct/BioGRID) [PMID 28514442, 33961781]; SNAP29 (IntAct/DIP/BioGRID) [PMID 25799061, 26186194, 28514442, 33961781]; SNCA (BioGRID) [PMID 36634849]; STK24 (BioGRID) [PMID 35831314]; STX12 (IntAct/DIP) [PMID 25799061]; STX16 (IntAct/DIP) [PMID 25799061]; STX6 (IntAct/DIP/BioGRID) [PMID 25799061, 34079125]; STX7 (BioGRID) [PMID 34079125]; TFPT (IntAct/BioGRID) [PMID 27173435]; TFRC (DIP/BioGRID) [PMID 25799061, 34709727]; THAP11 (IntAct/BioGRID) [PMID 27173435].
VPS50 interacts with TMEM9 (BioGRID) [PMID 33961781]; TRAIP (BioGRID) [PMID 33961781]; TRIM66 (BioGRID) [PMID 31753913]; TRIM67 (BioGRID) [PMID 36215168]; TUFT1 (IntAct/BioGRID) [PMID 27173435]; UBC (BioGRID) [PMID 28190767]; VAMP3 (IntAct/DIP) [PMID 25799061]; VAMP4 (IntAct/DIP) [PMID 25799061]; VCP (BioGRID) [PMID 23383273]; VIRMA (BioGRID) [PMID 29507755]; VPS51 (IntAct/DIP/BioGRID) [PMID 25799061, 26186194, 26344197, 26496610, 27173435, 27440922 and 3 more]; VPS52 (IntAct/DIP/BioGRID) [PMID 25799061, 26186194, 26496610, 27440922, 28514442, 33961781]; VPS53 (IntAct/DIP/BioGRID) [PMID 25799061, 26186194, 26344197, 26496610, 27173435, 27440922 and 3 more]; VPS54 (IntAct/DIP/BioGRID) [PMID 25799061, 26186194, 28514442, 33961781]; VTI1A (IntAct/DIP) [PMID 25799061]; WHAMMP3 (BioGRID) [PMID 33961781]; YEATS4 (IntAct/BioGRID) [PMID 27173435]; ZNF33A (IntAct/BioGRID) [PMID 26496610]; ZRANB1 (BioGRID) [PMID 35944360].
VPS50 is in a complex with VPS51 (IntAct/CORUM) [PMID 14681455, 25799061]; VPS52 (IntAct/CORUM) [PMID 14681455, 25799061]; VPS53 (IntAct/CORUM) [PMID 14681455, 25799061].